DNA replication, Okazaki fragment processing
Sus scrofa, Gene Ontology annotations

The DNA metabolic process, occurring during lagging strand synthesis, by which RNA primers are removed from Okazaki fragments, the resulting gaps filled by DNA polymerization, and the ends ligated to form a continuous strand.

Identifier: GO:0033567
Parent terms: is a DNA metabolic process; part of lagging strand elongation
Child terms with annotated genes: Okazaki fragment processing involved in mitotic DNA replication (1)
Aspect: biological process
Evidence codes: IEA electronic annotation

Genes annotated directly (1):
- DNA2 (DNA replication helicase/nuclease 2): involved in, IEA

Further genes annotated to more specific terms (1):
LIG1
